Organism: Homo sapiens
Source: DSigDB
Evidence: text mining of abstracts

Genes named with it (1):
- ISYNA1 (inositol-3-phosphate synthase 1): PMID 23046587, 24061155, 24105420, 21122797, 24671193, 21788321

Compound: L-NIO
